Organism: Canis lupus familiaris
Source: Gene Ontology annotations
Aspect: molecular function
Evidence codes: IEA electronic annotation

Genes annotated directly: enables, IEA (4):
CXCR3, ACKR1, ACKR3, ACKR4

Further genes annotated to more specific terms (31):
ITGAV, CCR2, CXCR4, ITGB1, HMGB1, CCR3, XCR1, CCR9, CCR1, CCR6, ITGA4, CXCR6, RXFP3, AGTR1, GPR25, CCR7, BDKRB1, CXCR2, CCRL2, CXCR5, CCR10, A2M, LOC111093726, CCR4, ACKR5,
BDKRB2, ZFP36, A0A8I3SA57, CX3CR1, CCR5, AGTR2

GO term: chemokine binding
Binding to a chemokine. Chemokines are a family of small chemotactic cytokines; their name is derived from their ability to induce directed chemotaxis in nearby responsive cells. All chemokines possess a number of conserved cysteine residues involved in intramolecular disulfide bond formation. Some chemokines are considered pro-inflammatory and can be induced during an immune response to recruit cells of the immune system to a site of infection, while others are considered homeostatic and are involved in controlling the migration of cells during normal processes of tissue maintenance or development. Chemokines are found in all vertebrates, some viruses and some bacteria.
Identifier: GO:0019956
Parent terms: is a cytokine binding
Child terms with annotated genes: C-C chemokine binding (30); C-X-C chemokine binding (7); C-X3-C chemokine binding (4)
